Organism: Homo sapiens
Source: miEAA, NPInter mature

microRNAs (61):
hsa-miR-93-3p, hsa-miR-302d-3p, hsa-miR-25-3p, hsa-miR-373-3p, hsa-miR-381-3p, hsa-miR-29b-2-5p, hsa-miR-372-3p, hsa-miR-106a-3p, hsa-miR-615-3p, hsa-miR-143-3p, hsa-miR-142-3p, hsa-miR-106b-3p, hsa-miR-4676-3p, hsa-miR-506-3p, hsa-miR-154-3p, hsa-miR-367-3p, hsa-miR-302b-3p, hsa-miR-302e, hsa-miR-29a-5p, hsa-miR-299-3p, hsa-miR-196b-3p, hsa-miR-452-3p, hsa-miR-4770, hsa-miR-495-3p, hsa-miR-519d-3p,
hsa-miR-20b-3p, hsa-miR-5688, hsa-miR-4295, hsa-miR-208a-3p, hsa-miR-219a-5p, hsa-miR-6088, hsa-miR-520e-3p, hsa-miR-139-3p, hsa-miR-4500, hsa-miR-526b-3p, hsa-miR-130a-3p, hsa-miR-208b-3p, hsa-miR-296-3p, hsa-miR-103a-2-5p, hsa-miR-4458, hsa-miR-302a-3p, hsa-miR-300, hsa-miR-520b-3p, hsa-miR-92b-3p, hsa-miR-301b-3p, hsa-miR-92a-1-5p, hsa-miR-130b-3p, hsa-miR-499a-3p, hsa-miR-409-5p, hsa-miR-3666,
hsa-miR-520a-5p, hsa-miR-487b-3p, hsa-miR-6835-3p, hsa-miR-520d-5p, hsa-miR-363-5p, hsa-miR-454-3p, hsa-miR-892c-3p, hsa-miR-4782-5p, hsa-miR-301a-3p, hsa-miR-520c-3p, hsa-miR-330-3p

microRNA set: NONHSAG041718
